MP_IMPAIRED_WOUND_HEALING
Mus musculus, MSigDB 2026.2.Mm, Mammalian Phenotype Ontology

reduced ability or inability to self-repair and close wounds

Exact source: MP:0001792

Members (41):
- Aebp1 (AE binding protein 1)
- Ankrd1 (ankyrin repeat domain 1)
- Arhgap1 (Rho GTPase activating protein 1)
- Arpc3 (actin related protein 2/3 complex, subunit 3)
- Bmal1 (basic helix-loop-helix ARNT like 1)
- Bub1b (BUB1B, mitotic checkpoint serine/threonine kinase)
- Cav1 (caveolin 1, caveolae protein)
- Ccdc88c (coiled-coil domain containing 88C)
- Cd44 (CD44 antigen)
- Cmah (cytidine monophospho-N-acetylneuraminic acid hydroxylase)
- Cpb2 (carboxypeptidase B2)
- Cplane1 (ciliogenesis and planar polarity effector 1)
- Daam1 (dishevelled associated activator of morphogenesis 1)
- Fn1 (fibronectin 1)
- Gab1 (growth factor receptor bound protein 2-associated protein 1)
- Gipc1 (GIPC PDZ domain containing family, member 1)
- Gpa33 (glycoprotein A33 transmembrane)
- Gt(ROSA)26Sor (gene trap ROSA 26, Philippe Soriano)
- Hspb1 (heat shock protein family B (small) member 1)
- Il6 (interleukin 6)
- Krt15 (keratin 15)
- Lpp (LIM domain containing preferred translocation partner in lipoma)
- Mmp7 (matrix metallopeptidase 7)
- Mxra7 (matrix-remodelling associated 7)
- Nbeal2 (neurobeachin-like 2)
- Ncoa6 (nuclear receptor coactivator 6)
- Nlrp6 (NLR family, pyrin domain containing 6)
- Nono (non-POU-domain-containing, octamer binding protein)
- Nox1 (NADPH oxidase 1)
- Plec (plectin)
- Plet1 (placenta expressed transcript 1)
- Plg (plasminogen)
- Ppm1a (protein phosphatase 1A, magnesium dependent, alpha isoform)
- Prkch (protein kinase C, eta)
- Sdc4 (syndecan 4)
- Slpi (secretory leukocyte peptidase inhibitor)
- Thbs4 (thrombospondin 4)
- Tincr (TINCR ubiquitin domain containing)
- Tpm2 (tropomyosin 2, beta)
- Trp63 (transformation related protein 63)
- Vil1 (villin 1)
